Transcription factor: ZNF629 (zinc finger protein 629)
Species: Homo sapiens
Database: ChEA3 tissue library, retina
Content: genes co-expressed with the factor in samples of this tissue

Co-expressed genes (300):
PACS2, PPP2R1A, DYRK1B, DNAL4, DENND6B, SMARCA4, PRDX2, MAPK3, KCTD2, MPI, ARHGAP4, CDIPT, TMEM94, C16orf86, IFT140, IP6K1, LRRC75B, MPP2, KDM8, GTPBP1, AP3S2, SKIC8, SEZ6L2, NECAB3, PCIF1,
MEIS3P1, MAGED2, PDXP, NAPA, SEPTIN5, CPT1C, DIRAS1, NDN, SMARCB1, BACC1, USP11, APC2, FIZ1, TECPR2, NRSN2, TBKBP1, ARL8A, CAMSAP3, NDUFA6, NUDT16L1, THRA, ZFYVE1, APBB1, ZNF768, ZNF747,
PGAP3, KAT8, UBL7, ZNF319, PI4KA, CIRBP, HID1, ZNF784, IDH3G, COA3, ASMTL, KLHDC3, TCEA2, RANBP3, ZNF428, SALL2, LCMT1, BBS1, EVI5L, TMEM63B, WBP1, ZSCAN1, PTOV1, ZER1, GRINA,
ZNF358, ZNF574, UQCR10, SGTA, SMIM10L2B, USF2, BSCL2, ESS2, KCNJ12, TMEM37, COXFA4, GBA2, PAQR4, ROGDI, RTL8C, KCNJ4, TNPO2, RNF40, DAB2IP, ZNF446, COX6B1, SLC41A3, TMEM9, WDTC1, PDK2,
SNRPN, SLC6A8, MARK4, SMDT1, LRP3, KAT14, SLC7A4, GEMIN8, MLST8, RARA, IQSEC3, ZNF362, MED24, SLC16A11, PNMA8B, NANOS3, SLC25A11, TTLL1, RNF167, RP11-454P7.3, BEX3, ACO2, ATG4D, RHBDD2, RP11-364B14.3,
VPS26B, ADGRL1, CDIP1, CES2, POLDIP3, PLEKHO2, IPO13, TRAPPC6A, MRPL54, MCRIP1, HDAC5, SGF29, YIPF3, ATP5PO, PLA2G6, NAT14, SPSB3, NDUFA7, SDR39U1, TMEM230, BTBD2, TAFA5, WASH3P, TAB1, AP1B1,
CA11, SAMM50, DCTN3, TBC1D17, ZNF48, ABHD16A, DHPS, ATP6AP1, NKIRAS2, PNMA6A, CYFIP2, LMF1, CHMP6, SMIM10L2A, P4HTM, GRIK5, CDC42EP4, ACTR10, CERS4, ABCA3, SMPD3, NDUFB8, MLLT1, RTL8B, ZNF689,
TOM1L2, CFAP410, ERG28, VPS25, MPND, THTPA, CTSF, NECTIN1, ATPAF1, MFF, AIFM3, TXN2, VASH1, KLHL22, RABGGTA, ACTR1B, SNU13, PHYHD1, SEC14L2, SPTBN2, ABHD14A, KAT5, RAB33A, DYNLRB1, TRIR,
FAAP100, CCDC85C, B4GALT6, PNMA3, ATP6V0E2, ZSCAN18, TECR, MTSS2, RBX1, TCN2, SLC25A23, RAB11B, ATP5ME, ACP5, CORO2B, LIN7A, ASPNAT, ATP6V1F, ECSIT, UBN1, MAPRE3, LIN37, TFPT, TLE5, SLC25A42,
SRP14, ATP1A3, KLC4, GARIN5A, ALKBH7, GSK3A, PCDHGA2, SNX12, GPRASP2, HEXIM2, PI4KB, VAT1L, ZNF672, OGDHL, CIC, WBP2, TMEM219, SLC22A17, MROH8, TUBB4A, CNNM3, TBC1D10B, APLP1, LBH, CHRNA4,
VPS11, EVL, ZBTB4, MEIS3P2, ASB13, GPR108, SHROOM2, ZNF853, APOE, PET100, DGCR6, GMNC, PIP5K1C, ABHD8, FUZ, GBF1, LINGO1, C16orf96, IGSF8, B4GAT1, TBCB, SNN, ITPKC, SLC25A6, PATZ1,
LLNLR-285B5.1, PRR14, LHPP, DTX3, PALM, NOC2LP1, FAM229B, PKIG, CABLES2, FKBP8, TSPAN3, WDR83OS, SLC7A10, FAM50B, DBP, TM7SF2, GOT2, TEF, SOX15, TSHZ1, CERK, PIANP, KBTBD4, DCAKD, RP11-1134I14.4
